# MAP3K1

Organism: Homo sapiens
Source: Harmonizome dataset KEA Substrates of Kinases
Set type: kinase
Association: substrate-kinase associations from low-throughput or high-throughput phosphoproteomics data
Measurement: association by data aggregation

mitogen-activated protein kinase kinase kinase 1, E3 ubiquitin protein ligase. The protein encoded by this gene is a serine/threonine kinase and is part of some signal transduction cascades, including the ERK and JNK kinase pathways as well as the NF-kappa-B pathway. The encoded protein is activated by autophosphorylation and requires magnesium as a cofactor in phosphorylating other proteins. This protein has E3 ligase activity conferred by a plant homeodomain (PHD) in its N-terminus and phospho-kinase activity conferred by a kinase domain in its C-terminus. [provided by RefSeq, Mar 2012] (NCBI Entrez Gene Database, 4214)

Genes (19):
- AXIN1 (axin 1)
- EPHA4 (EPH receptor A4)
- ETS2 (ETS proto-oncogene 2, transcription factor)
- FADD (Fas associated via death domain)
- MAFA (MAF bZIP transcription factor A)
- MAP2K1 (mitogen-activated protein kinase kinase 1)
- MAP2K3 (mitogen-activated protein kinase kinase 3)
- MAP2K4 (mitogen-activated protein kinase kinase 4)
- MAP2K7 (mitogen-activated protein kinase kinase 7)
- MAP3K1 (mitogen-activated protein kinase kinase kinase 1)
- MAP3K11 (mitogen-activated protein kinase kinase kinase 11)
- MAPK1 (mitogen-activated protein kinase 1)
- MAPK3 (mitogen-activated protein kinase 3)
- MAPK8 (mitogen-activated protein kinase 8)
- NFKBIA (NFKB inhibitor alpha)
- SRPK2 (SRSF protein kinase 2)
- STAT3 (signal transducer and activator of transcription 3)
- TIMM50 (translocase of inner mitochondrial membrane 50)
- TUBB4A (tubulin beta 4A class IVa)

Link: http://www.ncbi.nlm.nih.gov/gene/4214
